Organism: Homo sapiens
Source: DGIdb

Targets (6):
- SMAD3 (SMAD family member 3): DTC
- NFE2L2 (NFE2 like bZIP transcription factor 2): DTC
- EHMT2 (euchromatic histone lysine methyltransferase 2): DTC
- APOBEC3G (apolipoprotein B mRNA editing enzyme catalytic subunit 3G): DTC
- APOBEC3F (apolipoprotein B mRNA editing enzyme catalytic subunit 3F): DTC
- KDM4A (lysine demethylase 4A): DTC

Compound: GNF-PF-4798
